Organism: Homo sapiens
Source: Orphanet rare diseases and associated genes

Associated genes (1):
- TWNK (twinkle mtDNA helicase): disease-causing germline mutation(s), PMID:20301746

Disease: Infantile-onset spinocerebellar ataxia
Infantile-onset spinocerebellar ataxia (IOSCA) is a hereditary neurological disorder with early and severe involvement of both the peripheral and central nervous systems. It has only been described in Finnish families.
Identifier: ORPHA:1186
Parent terms: is a Mitochondrial DNA depletion syndrome, hepatocerebral form; is a Neurometabolic disease; is a Autosomal recessive degenerative and progressive cerebellar ataxia
